GO term: positive regulation of triglyceride transport
Species: Homo sapiens
Database: Gene Ontology annotations
Description: Any process that activates or increases the frequency, rate or extent of triglyceride transport.
Identifier: GO:1905885
Synonyms: positive regulation of triacylglycerol transport; up regulation of triacylglycerol transport; up regulation of triglyceride transport; up-regulation of triacylglycerol transport; up-regulation of triglyceride transport; upregulation of triacylglycerol transport
Parent terms: is a positive regulation of acylglycerol transport; is a regulation of triglyceride transport
Regulates: positively regulates triglyceride transport
Aspect: biological process
Evidence codes: IEA electronic annotation; IMP mutant phenotype; ISS sequence or structural similarity

Genes annotated directly (4):
- DENND5B (DENN domain containing 5B): involved in, IEA
- LPCAT3 (lysophosphatidylcholine acyltransferase 3): involved in, ISS; IEA
- LPL (lipoprotein lipase): involved in, IMP PMID:12573449
- PRAP1 (proline rich acidic protein 1): involved in, ISS
